positive regulation of cholesterol metabolic process
Canis lupus familiaris, Gene Ontology annotations

Any process that increases the rate, frequency, or extent of cholesterol metabolism, the chemical reactions and pathways involving cholesterol, cholest-5-en-3 beta-ol, the principal sterol of vertebrates and the precursor of many steroids, including bile acids and steroid hormones.

Identifier: GO:0090205
Parent terms: is a positive regulation of steroid metabolic process; is a positive regulation of small molecule metabolic process; is a regulation of cholesterol metabolic process
Regulates: positively regulates cholesterol metabolic process
Child terms with annotated genes: positive regulation of cholesterol biosynthetic process (8)
Aspect: biological process
Evidence codes: IEA electronic annotation

Genes annotated directly (3):
- STARD4 (StAR related lipid transfer domain containing 4): involved in, IEA
- APOE (apolipoprotein E): involved in, IEA
- APOA1 (apolipoprotein A1): involved in, IEA

Further genes annotated to more specific terms (8):
ABCG4, FGF1, GNAI1, MAPK1, MBTPS2, PAQR3, PRKACA, SCAP
